Organism: Caenorhabditis elegans
Source: Gene Ontology annotations
Aspect: cellular component
Evidence codes: IBA biological aspect of ancestor; IDA direct assay

Genes annotated directly (3):
- ubc-1 (Ubiquitin-conjugating enzyme E2 1): part of, IDA PMID:15530417
- ubc-13 (Ubiquitin-conjugating enzyme E2 13): part of, IDA PMID:15530417
- uev-1 (Ubiquitin-conjugating enzyme E2 ): part of, IBA

Further genes annotated to more specific terms (1):
- rfp-1 (E3 ubiquitin-protein ligase bre-1)

GO term: ubiquitin conjugating enzyme complex
Any complex that possesses ubiquitin conjugating enzyme activity.
Identifier: GO:0031371
Parent terms: is a intracellular protein-containing complex; is a transferase complex
Child terms with annotated genes: UBC13-MMS2 complex (2); HULC complex (2)
